GCLC
Homo sapiens, miEAA, NPInter mature

microRNAs (94):
- hsa-miR-1-3p
- hsa-miR-101-3p
- hsa-miR-106a-3p
- hsa-miR-106b-3p
- hsa-miR-1224-3p
- hsa-miR-1276
- hsa-miR-1297
- hsa-miR-1299
- hsa-miR-1323
- hsa-miR-138-2-3p
- hsa-miR-139-3p
- hsa-miR-141-3p
- hsa-miR-144-3p
- hsa-miR-16-2-3p
- hsa-miR-1827
- hsa-miR-192-3p
- hsa-miR-195-3p
- hsa-miR-196a-3p
- hsa-miR-196b-3p
- hsa-miR-205-5p
- hsa-miR-2052
- hsa-miR-206
- hsa-miR-20b-3p
- hsa-miR-214-3p
- hsa-miR-215-5p
- hsa-miR-216a-3p
- hsa-miR-216b-5p
- hsa-miR-218-1-3p
- hsa-miR-26a-2-3p
- hsa-miR-26b-3p
- hsa-miR-302a-3p
- hsa-miR-302b-3p
- hsa-miR-302d-3p
- hsa-miR-30a-3p
- hsa-miR-30b-3p
- hsa-miR-30c-1-3p
- hsa-miR-30d-3p
- hsa-miR-30e-3p
- hsa-miR-3133
- hsa-miR-3143
- hsa-miR-3156-5p
- hsa-miR-326
- hsa-miR-330-3p
- hsa-miR-331-3p
- hsa-miR-338-3p
- hsa-miR-33a-3p
- hsa-miR-370-3p
- hsa-miR-372-3p
- hsa-miR-373-3p
- hsa-miR-376a-3p
- hsa-miR-376b-3p
- hsa-miR-4275
- hsa-miR-4282
- hsa-miR-4307
- hsa-miR-4311
- hsa-miR-448
- hsa-miR-4735-5p
- hsa-miR-491-3p
- hsa-miR-493-3p
- hsa-miR-494-3p
- hsa-miR-495-3p
- hsa-miR-497-3p
- hsa-miR-513a-3p
- hsa-miR-516b-3p
- hsa-miR-518c-3p
- hsa-miR-519d-3p
- hsa-miR-520a-5p
- hsa-miR-520b-3p
- hsa-miR-520c-3p
- hsa-miR-520d-5p
- hsa-miR-520e-3p
- hsa-miR-526b-3p
- hsa-miR-532-3p
- hsa-miR-545-3p
- hsa-miR-548a-3p
- hsa-miR-548b-3p
- hsa-miR-548e-3p
- hsa-miR-548f-3p
- hsa-miR-548o-3p
- hsa-miR-548u
- hsa-miR-548x-3p
- hsa-miR-550a-5p
- hsa-miR-559
- hsa-miR-582-3p
- hsa-miR-583
- hsa-miR-613
- hsa-miR-618
- hsa-miR-619-3p
- hsa-miR-623
- hsa-miR-646
- hsa-miR-6893-3p
- hsa-miR-759
- hsa-miR-770-5p
- hsa-miR-93-3p
